Relations of Homo sapiens CST1 in curated interaction databases, through Pathway Commons

CST1 interacts with ABCF3 (BioGRID) [PMID 36369321]; ACTR1B (BioGRID) [PMID 36369321]; ACTR2 (BioGRID) [PMID 36369321]; ACTR3 (IntAct/BioGRID) [PMID 28514442]; ADAM15 (BioGRID) [PMID 36369321]; ADSS2 (BioGRID) [PMID 36369321]; AKNAD1 (BioGRID) [PMID 33961781]; ALDH7A1 (BioGRID) [PMID 36369321]; ANXA3 (BioGRID) [PMID 36369321]; APEX1 (BioGRID) [PMID 36369321]; APLF (IntAct/BioGRID) [PMID 28514442]; APP (BioGRID) [PMID 36369321]; ASPH (IntAct/BioGRID) [PMID 32296183]; ATAD5 (BioGRID) [PMID 24981860]; ATAT1 (BioGRID) [PMID 33961781]; ATIC (BioGRID) [PMID 36369321]; AXL (IntAct/BioGRID) [PMID 32707033]; B3GALNT1 (IntAct/BioGRID) [PMID 26186194, 28514442, 33961781]; BIRC5 (BioGRID) [PMID 33961781]; BRD4 (IntAct/BioGRID) [PMID 24981860]; C10orf53 (BioGRID) [PMID 33961781]; C1D (IntAct/BioGRID) [PMID 28514442]; CAMK1D (IntAct/BioGRID) [PMID 28514442]; CCRL2 (IntAct/BioGRID) [PMID 28514442]; CD59 (BioGRID) [PMID 36369321].
CST1 interacts with CHAC2 (BioGRID) [PMID 33961781]; CMKLR1 (BioGRID) [PMID 33961781]; COMMD1 (BioGRID) [PMID 33961781]; CORO1C (BioGRID) [PMID 33961781]; COX4I1 (BioGRID) [PMID 36369321]; COX5B (BioGRID) [PMID 36369321]; CPLX4 (IntAct/BioGRID) [PMID 28514442, 33961781]; CRH (BioGRID) [PMID 33961781]; CRYGN (BioGRID) [PMID 33961781]; CSNK2B (IntAct/BioGRID) [PMID 32296183]; CST4 (IntAct/BioGRID) [PMID 28514442, 33961781, 36369321]; CTNND1 (BioGRID) [PMID 36369321]; CTSE (BioGRID) [PMID 36369321]; CTSH (IntAct/BioGRID) [PMID 28514442, 33961781]; CTSL (IntAct/BioGRID) [PMID 28514442, 33961781]; CTSV (IntAct/BioGRID) [PMID 28514442, 33961781]; CUL4A (BioGRID) [PMID 32235678]; DAZ2 (BioGRID) [PMID 33961781]; DDX31 (IntAct/BioGRID) [PMID 28514442, 33961781]; DNAJC7 (BioGRID) [PMID 36369321]; DNAJC8 (BioGRID) [PMID 35271311]; EIF5 (BioGRID) [PMID 36369321]; FBLN1 (BioGRID) [PMID 36369321]; FBXO42 (IntAct/BioGRID) [PMID 28514442]; FKBP14 (BioGRID) [PMID 33961781].
CST1 interacts with FKBP2 (BioGRID) [PMID 36369321]; FOXO1 (BioGRID) [PMID 36964488]; FRMD1 (IntAct/BioGRID) [PMID 28514442, 33961781]; FTH1 (IntAct/BioGRID) [PMID 28514442]; GKN1 (IntAct/BioGRID) [PMID 28514442, 33961781]; GPX4 (BioGRID) [PMID 36369321]; GREM2 (BioGRID) [PMID 33961781]; GSTM3 (BioGRID) [PMID 36369321]; GTF2B (IntAct/BioGRID) [PMID 26186194, 28514442, 33961781]; HBM (IntAct/BioGRID) [PMID 28514442]; HBQ1 (BioGRID) [PMID 33961781]; HINT2 (BioGRID) [PMID 33961781]; HMGB3 (BioGRID) [PMID 36369321]; HMGCS1 (BioGRID) [PMID 36369321]; HSPG2 (BioGRID) [PMID 36369321]; HVCN1 (IntAct/BioGRID) [PMID 26186194, 28514442]; IBA57 (BioGRID) [PMID 36369321]; IER3IP1 (IntAct/BioGRID) [PMID 32296183]; INF2 (BioGRID) [PMID 33961781]; INSR (BioGRID) [PMID 36369321]; ITGB5 (BioGRID) [PMID 36369321]; ITLN2 (BioGRID) [PMID 33961781]; KCNG4 (IntAct/BioGRID) [PMID 26186194, 28514442]; KIR2DS2 (IntAct/BioGRID) [PMID 26186194, 28514442]; KPRP (BioGRID) [PMID 36369321].
CST1 interacts with LGMN (BioGRID) [PMID 36369321]; LRRC8E (BioGRID) [PMID 33961781]; LTBP4 (BioGRID) [PMID 36369321]; MAP2K6 (IntAct/BioGRID) [PMID 28514442]; MDH1 (BioGRID) [PMID 36369321]; MRPL19 (BioGRID) [PMID 36369321]; MYOF (BioGRID) [PMID 36369321]; NDUFA13 (IntAct/BioGRID) [PMID 28514442, 33961781]; NKAP (BioGRID) [PMID 33961781]; NPEPPS (BioGRID) [PMID 36369321]; NXT1 (BioGRID) [PMID 33961781]; OGDH (BioGRID) [PMID 36369321]; OMP (BioGRID) [PMID 33961781]; OTUB1 (BioGRID) [PMID 36369321]; PACSIN1 (IntAct/BioGRID) [PMID 28514442]; PARL (BioGRID) [PMID 36369321]; PCSK6 (BioGRID) [PMID 36369321]; PDIA4 (BioGRID) [PMID 36369321]; PFDN6 (BioGRID) [PMID 36369321]; PIGP (BioGRID) [PMID 33961781]; PLAUR (BioGRID) [PMID 36369321]; PLEKHG6 (IntAct/BioGRID) [PMID 28514442, 33961781]; PPIF (BioGRID) [PMID 36369321]; PSAP (BioGRID) [PMID 36369321]; RCAN2 (IntAct/BioGRID) [PMID 28514442].
CST1 interacts with RHOBTB1 (IntAct/BioGRID) [PMID 28514442, 33961781]; RING1 (BioGRID) [PMID 33961781]; RNF141 (BioGRID) [PMID 33961781]; RPA3 (BioGRID) [PMID 36369321]; SCAMP2 (BioGRID) [PMID 33961781]; SERF2 (BioGRID) [PMID 36369321]; SGTA (IntAct/BioGRID) [PMID 25416956]; SH3BGRL3 (BioGRID) [PMID 36369321]; SLC25A13 (BioGRID) [PMID 36369321]; SLC32A1 (IntAct/BioGRID) [PMID 28514442]; SLC3A2 (BioGRID) [PMID 36369321]; SMR3B (BioGRID) [PMID 24981860]; SNRPF (IntAct/BioGRID) [PMID 28514442, 33961781]; SNX27 (IntAct/BioGRID) [PMID 28514442]; SOD2 (IntAct) [PMID 17353931]; SPCS2 (BioGRID) [PMID 36369321]; SPTLC1 (BioGRID) [PMID 36369321]; SRP19 (BioGRID) [PMID 33961781]; STK11 (BioGRID) [PMID 33961781]; SYCE1L (BioGRID) [PMID 32296183]; TADA3 (BioGRID) [PMID 33961781]; TAGLN (IntAct) [PMID 32774160]; TALDO1 (BioGRID) [PMID 36369321]; TAX1BP3 (BioGRID) [PMID 33961781]; TBCA (BioGRID) [PMID 36369321].
CST1 interacts with TCEA1 (BioGRID) [PMID 36369321]; TECR (BioGRID) [PMID 36369321]; TES (BioGRID) [PMID 36369321]; TFRC (BioGRID) [PMID 36369321]; TIMM10 (BioGRID) [PMID 33961781]; TIMP1 (BioGRID) [PMID 36369321]; TIMP2 (BioGRID) [PMID 36369321]; TMED10 (BioGRID) [PMID 36369321]; TNFRSF19 (IntAct/BioGRID) [PMID 28514442, 36369321]; TNIP1 (BioGRID) [PMID 36898370]; TYMS (BioGRID) [PMID 36369321]; UBQLN2 (IntAct/BioGRID) [PMID 32296183]; UBTD2 (IntAct/BioGRID) [PMID 26186194, 28514442, 33961781]; UQCRQ (IntAct/BioGRID) [PMID 28514442, 33961781]; VDAC1 (BioGRID) [PMID 36369321].